# holocytochrome-c synthase activity

Organism: Xenopus laevis
Source: Gene Ontology annotations
Aspect: molecular function
Evidence codes: IEA electronic annotation

Catalysis of the reaction: holocytochrome c = apocytochrome c + heme.

Genes annotated directly (2):
- hccs.L (holocytochrome c synthase L homeolog): enables, IEA
- hccs.S (holocytochrome c synthase S homeolog): enables, IEA

Identifier: GO:0004408
Parent terms: is a carbon-sulfur lyase activity; is a catalytic activity, acting on a protein
